Gene list: TG(20:1(11Z)/20:5(5Z,8Z,11Z,14Z,17Z)/22:6(4Z,7Z,10Z,13Z,16Z,19Z))
Species: Homo sapiens
Database: Harmonizome dataset HMDB Metabolites of Enzymes
Link: http://www.hmdb.ca/metabolites/HMDB50811
Set type: metabolite
Association: protein-metabolite associations by manual literature curation
Measurement: association by literature curation

Genes (34):
DGAT2, CPT1A, PNLIPRP2, APOA1, CETP, PNPLA4, APOE, MGLL, CEL, APOC3, CES1, LIPC, APOA4, MTTP, PNPLA3, APOB, P4HB, CD36, LIPE, LIPA, MOGAT2, APOA5, SLC27A1, LIPG, DGAT1,
CPT1B, MOGAT3, PNLIPRP1, CPT2, LIPF, PNLIP, LPL, MOGAT1, PLB1
